Organism: Homo sapiens
Source: MSigDB 2026.2.Hs, Human Phenotype Ontology

Members (5):
NDRG1, MYH7, COQ8A, TAF1, COX18

Set: HP_TALIPES_CAVUS_EQUINOVARUS
Talipes cavus equinovarus
Exact source: HP:0004696
